Organism: Homo sapiens
Source: Enrichr library DisGeNET
Set type: genes associated with a disease
Resource: https://www.disgenet.org

Genes (21):
- CRYAB (crystallin alpha B)
- TTN (titin)
- TNNC1 (troponin C1, slow skeletal and cardiac type)
- ACE (angiotensin I converting enzyme)
- MAPK8 (mitogen-activated protein kinase 8)
- TTR (transthyretin)
- DES (desmin)
- CCN2 (cellular communication network factor 2)
- TNNT2 (troponin T2, cardiac type)
- TNNI3 (troponin I3, cardiac type)
- PRKCD (protein kinase C delta)
- KIF20A (kinesin family member 20A)
- MYPN (myopalladin)
- FLNC (filamin C)
- ABCC6 (ATP binding cassette subfamily C member 6)
- PIGT (phosphatidylinositol glycan anchor biosynthesis class T)
- PDGFRA (platelet derived growth factor receptor alpha)
- MYH7 (myosin heavy chain 7)
- MYL3 (myosin light chain 3)
- MYBPC3 (myosin binding protein C3)
- PRH2 (proline rich protein HaeIII subfamily 2)

Set: Restrictive cardiomyopathy
